Disease: cataract 14 multiple types
Species: Homo sapiens
Database: Alliance of Genome Resources disease annotations
Description: A cataract that has material basis in heterozygous mutation in the gene encoding gap junction protein alpha-3 (GJA3) on chromosome 13q12.
Identifier: DOID:0110253
Synonyms: CAE3; CTRCT14; GJA3-RELATED DISORDER
Parent terms: is a autosomal dominant disease; is a cataract
Evidence codes: IAGP association of genotype and phenotype; IEA electronic annotation

Associated genes (1):
- GJA3 (gap junction protein alpha 3): implicated, IAGP | implicated via orthology, IEA based on Gja3 (Mmu)
